Organism: Homo sapiens
Source: DGIdb

Targets (10):
- ADRA1A (adrenoceptor alpha 1A): agonist; ChEMBL
- ADRA1B (adrenoceptor alpha 1B): agonist; ChEMBL
- ADRA1D (adrenoceptor alpha 1D): agonist; ChEMBL
- ADRA2A (adrenoceptor alpha 2A): agonist; ChEMBL
- ADRA2B (adrenoceptor alpha 2B): agonist; ChEMBL
- ADRA2C (adrenoceptor alpha 2C): agonist; ChEMBL
- ADRB1 (adrenoceptor beta 1): agonist; ChEMBL
- ADRB2 (adrenoceptor beta 2): agonist; ChEMBL
- ADRB3 (adrenoceptor beta 3): agonist; ChEMBL
- TAAR1 (trace amine associated receptor 1): DTC, TTD

Compound: HYDROXYAMPHETAMINE HYDROBROMIDE
